Organism: Homo sapiens
Source: miEAA, NPInter mature

microRNAs (4):
hsa-miR-135b-5p, hsa-miR-224-5p, hsa-miR-299-3p, hsa-miR-361-3p

microRNA set: PIPOX
